# ZNF219 (zinc finger protein 219)

Organism: Homo sapiens
Source: ChEA3 tissue library, lymphatic
Content: genes co-expressed with the factor in samples of this tissue

Co-expressed genes (300):
PPP1R16A, SLC4A2, JMJD8, STUB1, SIX5, FBXO31, ZNF205, OLFM2, VPS9D1, ESRRA, SERHL2, OPLAH, ZNF444, NRBP2, AKR1C2, BDKRB2, ARHGEF10L, PLXNB1, SEMA4G, ALDH1L1, FNDC4, ZNF467, ANG, ADCY6, GLIS2,
RNASE4, GLUD2, C1RL, COQ9, MROH1, CERS2, MST1, KCNJ8, EPHX1, ARSL, PHLDA3, DOK4, GALNT2, LINC02881, PPARGC1A, HTRA1, POR, NAPRT, ARHGEF16, SMO, AGT, CYP2C18, PRKACA, DEXI, MT1CP,
SAA2-SAA4, SLC6A8, RP11-404P21.9, CACNA1H, MMP15, RP11-736N17.9, CHRDL2, THBS3, ASGR2, OAT, ATOH7, RAP2CP1, C4B, GCSH, GCKR, NNMT, SLC25A18, RP11-456N14.6, TRIM8, GRAMD1A, MT1F, KLC4, ADAMTSL4, MOCS1, F10,
PC, SLC7A2, SDCBP2, RP11-903H12.5, PHKA2, ZMYND15, DGAT1, ACSS3, HSD17B3, FAM20C, MUC13, ANGPTL4, PLGLB2, CPS1, SEC16B, APCS, C4A, TOMM40, CFI, CAMSAP3, SLC25A29, RASD1, MGST1, ITIH4, SDS,
CTD-3030D20.1, TMEM184A, UBXN6, SDC2, ABCC2, PNPLA2, PTPN3, MST1L, SLC25A1, A2M, ADSS1, HKDC1, APOC4-APOC2, CLUH, CYP4F12, CDO1, DPYS, PCK1, ECI1, SLC25A15, MT1X, GYG2, FXYD2, SLC16A14, FGA,
APOB, SEPHS2, CES1, GCSHP5, MUC3A, SALL1, LMNTD2, ABCC6, ALDH4A1, EPS8L2, EFS, DPPA2P4, TMEM176B, SIL1, NEURL1B, TAFA5, CTB-96E2.2, ABHD8, CDHR2, CEBPB, PCYT2, NOL3, KLC2, APOC1, ASPG,
MST1P2, GAS6, MCRIP2, CPZ, CHRD, NFATC4, VXN, SLC67A1, ACADVL, ZNF511-PRAP1, MIR1199, LRP3, KNDC1, SHARPIN, CDC42EP1, C2orf72, ASPHD1, ACMSD, ASGR1, DEFB1, PMM2, HS6ST1, VTN, MTND4P19, RNF126,
SMURF1, MMP24OS, DCDC2, TGM3, PKDCC, CPLX1, SMUG1P1, NGEF, RAMP1, ARSLP1, KIFC3, SP5, APOE, BTBD16, ZNF593, REEP6, NME4, PCBP4, DNM1, LBP, C8orf82, ACAA1, NPAS2, RIDA, TEKT4P2,
ETNPPL, OR10J6P, ARG1, CACNA1C, PAH, SERPING1, A1CF, KHK, SLC33A2, SPR, SERINC2, ADH1B, FBH1, CLDN2, RTKN, KCNK4, RAB11FIP3, RUSF1, SORBS3, VWA1, DECR2, GUCY2C, SLC12A7, ASL, AKR1C8,
MRAP, ETNK2, LDHD, HSPA12A, SLC47A1P1, GC, OBSL1, TBX15, ASS1, MST1R, MT1E, HNF1A, ACSM5, FGG, NHERF2, HSF4, THPO, ALDH2, GRTP1, GRB14, AKR1C3, GLTPD2, IFT122, TGFBR3L, CDC14B,
LRG1, STPG3, RCL1, ZNF703, C8A, FGB, KAAG1, SDC1, NR1H4, TRIM15, UGT1A6, IFT140, SORCS2, HCFC1R1, FA2H, HMG20B, KIF12, ABCG8, RP5-966M1.6, HGD, GRAMD4, GNPTG, C11orf97, AK1, GUCA2B,
ECHDC2, HAO1, EVA1C, RNF208, QPRT, AKR1C1, ADAMTS10, MOGAT1, APOC2, TCEA2, TBCE, ADH6, IER5L, GREM2, GOLT1A, MAPRE3, GPT2, EXOC3L4, LYPD1, PPP2R5B, MCF2L, RP11-400G3.5, TRAP1, CARHSP1, ANGPTL3
